Organism: Homo sapiens
Source: DisGeNET, all sources
Class: Disease or Syndrome

Score 0.3 or more (7):
- MPZ (myelin protein zero)
- PMP22 (peripheral myelin protein 22)
- EGR2 (early growth response 2)
- DYNC1H1 (dynein cytoplasmic 1 heavy chain 1)
- RFC1 (replication factor C subunit 1)
- AMACR (alpha-methylacyl-CoA racemase)
- PRX (periaxin)

Score 0.1 to 0.3 (17):
- GJB1 (gap junction protein beta 1)
- NDRG1 (N-myc downstream regulated 1)
- MFN2 (mitofusin 2)
- MTMR2 (myotubularin related protein 2)
- KIF1B (kinesin family member 1B)
- NEFL (neurofilament light chain)
- SLC12A6 (solute carrier family 12 member 6)
- GDAP1 (ganglioside induced differentiation associated protein 1)
- GARS1 (glycyl-tRNA synthetase 1)
- FIG4 (FIG4 phosphoinositide 5-phosphatase)
- SH3TC2 (SH3 domain and tetratricopeptide repeats 2)
- FGD4 (FYVE, RhoGEF and PH domain containing 4)
- COX6A1 (cytochrome c oxidase subunit 6A1)
- LMNA (lamin A/C)
- DHTKD1 (dehydrogenase E1 and transketolase domain containing 1)
- SBF2 (SET binding factor 2)
- LRSAM1 (leucine rich repeat and sterile alpha motif containing 1)

Score below 0.1, mostly text-mined (29):
RNMT, TFG, TRPV4, HK1, MAD2L1BP, PXMP2, RAB7A, SPTLC1, TPP1, DNMT1, EGF, EGFR, HINT1, DNAJB2, KRT7, LCAT, PRNP, SGCG, SPG7, TAL1, AIFM1, BICD2, ATP13A2, ZFYVE26, SACS,
DCAF8, SCLY, FA2H, HMSN5

Disease: Hereditary Motor and Sensory Neuropathies
UMLS: C0027888
